# Abnormal Tumor Necrosis Factor Level MP:0008752

Organism: Mus musculus
Source: Enrichr library MGI Mammalian Phenotype Level 4 2024
Set type: genes associated with a phenotype
Resource: http://www.informatics.jax.org/

Genes (47):
- Relb (Relb proto-oncogene, NFKB subunit)
- Tbx21 (T-box 21)
- Cd47 (CD47 antigen (Rh-related antigen, integrin-associated signal transducer))
- Htr2c (5-hydroxytryptamine (serotonin) receptor 2C)
- Vdr (vitamin D (1,25-dihydroxyvitamin D3) receptor)
- Zdhhc2 (zinc finger, DHHC domain containing 2)
- Nfkbia (nuclear factor of kappa light polypeptide gene enhancer in B cells inhibitor, alpha)
- Trim29 (tripartite motif-containing 29)
- Sort1 (sortilin 1)
- Trim21 (tripartite motif-containing 21)
- Egr1 (early growth response 1)
- Cux1 (cut-like homeobox 1)
- Cbs (cystathionine beta-synthase)
- C3 (complement component 3)
- Cpb2 (carboxypeptidase B2)
- Twist2 (twist basic helix-loop-helix transcription factor 2)
- Cebpb (CCAAT/enhancer binding protein beta)
- Gkn2 (gastrokine 2)
- Ier3 (immediate early response 3)
- Tlr4 (toll-like receptor 4)
- Pde4d (phosphodiesterase 4D, cAMP specific)
- Sectm1b (secreted and transmembrane 1B)
- Il18 (interleukin 18)
- Unc93b1 (unc-93 homolog B1, TLR signaling regulator)
- Fibcd1 (fibrinogen C domain containing 1)
- Ahr (aryl-hydrocarbon receptor)
- Uvrag (UV radiation resistance associated gene)
- Tlr2 (toll-like receptor 2)
- CHRFAM7A
- Mertk (MER proto-oncogene tyrosine kinase)
- Icam1 (intercellular adhesion molecule 1)
- Crebbp (CREB binding protein)
- Tlr3 (toll-like receptor 3)
- B2m (beta-2 microglobulin)
- Htra2 (HtrA serine peptidase 2)
- Elf4 (E74 like ETS transcription factor 4)
- Myd88 (myeloid differentiation primary response gene 88)
- Tbc1d23 (TBC1 domain family, member 23)
- Pglyrp2 (peptidoglycan recognition protein 2)
- Maged1 (MAGE family member D1)
- Cd14 (CD14 antigen)
- Adora2b (adenosine A2b receptor)
- Runx3 (runt related transcription factor 3)
- Il10 (interleukin 10)
- Ngfr (nerve growth factor receptor (TNFR superfamily, member 16))
- Trem2 (triggering receptor expressed on myeloid cells 2)
- Mep1a (meprin 1 alpha)
